# Insulin-resistance syndrome type A ORPHA:2297

Organism: Homo sapiens
Source: Enrichr library Orphanet Augmented 2021
Set type: genes associated with a disease
Resource: http://www.orphadata.org/

Genes (101):
ZNF423, ITSN1, AZGP1, GNA14, PBX1, CYP4X1, ADH1B, UNC13B, RNF152, DIP2C-AS1, EDNRB, PPP1R1A, ACSS3, TACC2, ALDH2, KCND3, TRIM2, STOX2, PARM1, RASL12, TMEM150C, MYRIP, SELENOP, WDFY3, DMD,
KDR, PPP1R12B, AQP7, SEMA6D, CMYA5, DEPTOR, SH3RF1, FAM13C, MTARC2, RASAL2, CNTN4, SMOC2, FMO2, FARP1, C7, PPARGC1A, LARGE1, ACACB, CADPS2, DST, AGT, MAOB, TNS1, SIK2, FZD4,
COL14A1, SPARCL1, CP, ECM2, GATM, C6, PPP1R9A, ADGRF5, RAPGEF5, PCCA, CGNL1, GPRC5C, RARRES2, NDRG2, NHSL1, CHDH, APLNR, NPNT, SORBS2, KALRN, ALDH1L1, FAM149A, CLMN, SORBS1, ARHGAP44,
RNF180, FREM1, RAPGEF4, GAREM1, INSR, SLC7A2, PEG3, PLEKHA6, ADCY5, PLPP3, SLC6A1, ALDH6A1, THSD7A, ITGA9, RGN, MYH14, PLEKHH1, ZNF704, DEPP1, GAB1, COBL, FILIP1, A2M, FHL5, SEC16B,
PREX2
